Organism: Mus musculus
Source: Gene Ontology annotations
Aspect: biological process
Evidence codes: ISO sequence orthology

Genes annotated directly (1):
- Sirt3 (sirtuin 3): involved in, ISO

GO term: positive regulation of catalase activity
Any process that activates or increases the frequency, rate or extent of catalase activity.
Identifier: GO:1902553
Synonyms: positive regulation of caperase activity; positive regulation of catalase reaction; positive regulation of catalase-peroxidase activity; positive regulation of equilase activity; positive regulation of hydrogen-peroxide:hydrogen-peroxide oxidoreductase activity; positive regulation of optidase activity
Parent terms: is a positive regulation of oxidoreductase activity
